Organism: Drosophila melanogaster
Source: Gene Ontology annotations
Aspect: molecular function
Evidence codes: ISS sequence or structural similarity

Genes annotated directly (3):
- Targ1 (Terminal ADP-ribose protein glycohydrolase 1): enables, ISS
- Targ2 (Terminal ADP-ribose protein glycohydrolase 2): enables, ISS
- Targ3 (Terminal ADP-ribose protein glycohydrolase 3): enables, ISS

GO term: purine nucleoside binding
Binding to a purine nucleoside, a compound consisting of a purine base linked either to ribose or deoxyribose.
Identifier: GO:0001883
Parent terms: is a nucleoside binding
